Compound: Barbituric acid derivative
Species: Homo sapiens
Database: Probes & Drugs

Targets (10):
- GABRA2 (gamma-aminobutyric acid type A receptor subunit alpha2): potentiator
- GABRA4 (gamma-aminobutyric acid type A receptor subunit alpha4): potentiator
- GRIK2 (glutamate ionotropic receptor kainate type subunit 2): antagonist
- GABRA6 (gamma-aminobutyric acid type A receptor subunit alpha6): potentiator
- GABRA1 (gamma-aminobutyric acid type A receptor subunit alpha1): potentiator
- GABRA5 (gamma-aminobutyric acid type A receptor subunit alpha5): potentiator
- CHRNA4 (cholinergic receptor nicotinic alpha 4 subunit): antagonist
- CHRNA7 (cholinergic receptor nicotinic alpha 7 subunit): antagonist
- GABRA3 (gamma-aminobutyric acid type A receptor subunit alpha3): potentiator
- GRIA2 (glutamate ionotropic receptor AMPA type subunit 2): antagonist
